Highly expressed in Mesenchymal stem cell derived
Homo sapiens, miEAA, Cellular miRNAome Highly expressed mature

microRNAs (4):
- hsa-miR-21-5p
- hsa-miR-100-5p
- hsa-let-7i-5p
- hsa-miR-143-3p
